# SPDEF (SAM pointed domain containing ETS transcription factor)

Organism: Homo sapiens
Source: ChEA3 tissue library, retina
Content: genes co-expressed with the factor in samples of this tissue

Co-expressed genes (300):
CTSV, SYT10, UTS2R, LEFTY2, RP11-179A10.3, TMEM72, TRAV8-3, LRRC4B, ALKAL1, FNDC1, FBLN5, RPS29P6, ELN, PENK, COL9A2, MMP11, TMEM132A, CDH1, GALNT18, TMEM130, C1QTNF5, CLEC19A, FTLP14, AP000244.11, ADAMTS7,
EPHB3, ADAM28, TBC1D3H, ABCC5, SHISA8, RP11-120I21.3, SMIM43, IP6K3, ITLN2, FBLN2, CENPVL3, PRSS12, CD164L2, PLAC9, TNNC1, HSPB3, MFAP4, ENTREP1, LINC02572, TRIL, COL26A1, SPATA19, CTAG2, RP11-719K4.3, TTC9,
PODNL1, SMPDL3B, ODAM, UPK3B, KLHL30, GALNT17, KLF17P2, CTD-3187F8.6, EDN2, MAN1C1, LRRC15, EMID1, KLHL31, CAPN6, GAS2L1P2, MFAP2, DUSP15, AL513122.1, BNC1, RP11-644F5.10, CPXM2, MROH7-TTC4, AQP1, SGCA, TMEM117,
SPATA31A3, FRZB, DPPA5P2, ITFG1, CHPF, PLD3, CST3, ADGRA2, SHC2, LRPAP1, SPARC, FLT3, OR10A3, FZD8, PALM, TSPAN15, ROR2, DBX2, COL18A1, COL27A1, AL513122.2, CTD-2105E13.6, PVALEF, CTA-85E5.7, LHX2,
BCAM, RP11-267M23.7, MYO5C, DOK7, CRELD1, NOG, TRAV8-2, CDX1, ALG1L14P, NID2, IL21, KRTAP21-3, APLP1, ACP2, LAYN, RP11-404J24.1, TMEM191A, BPIFB1, BGN, TMEM229A, HCG4P5, SC5D, OR4N4, P3H3, NOXA1,
FAM74A3, ARSA, RP13-359K18.1, HTR2A, CA7, DIPK1A, AC000095.9, ANGPTL2, FAM166AP4, RP11-45J1.1, ART5, PLCE1, GALNT13, SMOC2, IDUA, ARL5AP3, AC254788.1, HEPH, KCNC3, CCND2, ADAMTSL4, BANF1P2, ASAP3, PRRX1, NTMT2,
RP11-972P1.8, ASPN, WHRN, ARSB, SCG5, PARD3B, SLC6A12, SLC44A2, HSPB7, RP11-62H7.2, SLC30A10, CARNS1, ATP7B, PLOD1, SCARF2, BMP4, TRPM1, TMEM235, CCL25, SLC6A7, C22orf31, HAND2, GEM, RAB24, AL049829.1,
KAZN, CYP46A4P, GLB1, PBXIP1, SLC38A10, RNF128, RCN3, SLC6A20, AC004980.8, RP11-342M1.7, AC117490.2, FUCA1, HBZP1, ADAMTS13, RBPJP2, FCGRT, OLFM2, FREM2, AC231657.1, FYB2, PRRT3, CHID1, SSPOP, CALD1, ATP2C1,
GSN, P4HTM, RPL37P4, PMEL, KRTAP7-1, CCNO, FBN2, POMGNT2, CADM4, AC021021.1, OBSCN, PLA2R1, KIF26B, FRMPD3, CTA-444M12.3, LAMA3, GPD1, CLIC6, SLC43A2, PDE2A, XXYLT1, PLBD1, THA1P, AC092384.1, MXRA5,
POM121L1P, RP11-723O4.3, ECRG4, RP5-1049N15.2, RPL13AP17, IDSP1, OOSP1P2, PIANP, PLTP, LCN12, U82695.9, SSTR4, PDGFRB, KRTAP21-2, PDPN, ANAPC2, PLK5, OS9, RP11-775B15.3, RHPN1, RP11-712B9.5, DPP6, GAL3ST2, KREMEN1, RP11-60C6.8,
ULK1, FTCD, TRPC4, PDLIM4, KRTAP10-3, ITGA11, GS1-388B5.2, LGALS3BP, SEZ6L2, GXYLT2, CES1, IL17B, NEU4, UBTFL5, SLC16A10, C1R, SIL1, WBP1L, SLC18A3, SPTBN2, IGKV2OR22-4, RHOXF1P3, CRISPLD1, CTD-3244O18.5, ASPHD1,
FAM90A13, CHRNA3, INHA, CYB5D2, COL6A4P2, UNC5D, TRARG1, CLDN19, CTSF, NPTX2, PIGT, MDFI, ASB12, RGS11, RP11-455B2.9, FOLR1, ASIC3, CD320, NPIPB7, MAP3K12, RP3-395C13.1, CFAP410, LGMN, TSSK1A, DNASE2
